Organism: Homo sapiens
Source: Enrichr
Each entry lists gene signatures transcribed from tables of published papers.

18565887-TableA14: HOXA9, PROM1, SKAP2, HOXA5
18565887-TableA13: HOXA10, HOXA9, FAM110C, HOXA3, HOXD4, PROM1, SKAP2, HOXA5
19832978-Table2: DDIT4, FAM162A, BNIP3, AL139023.1, AK3L1, ALDOC, PDK1, VEGFA
17464315-Table1: S100A3, TNXA, ADGRG2, ANK1, CCN5
15307139-Table3b: PDGFB, DCK
14676807-Table2: COL1A2, EZR, DDT, CALD1, MGP, ANXA6, PFN1
11597333-SuppTable6: BAG1, TNFAIP3, BIRC2, MCL1, BIRC3, ATP6V0A1
15896717-Table4: IKBKB, TBK1, NFKB1, MAP3K8, MAP4K4, RELB, NFKB2
11597333-SuppTable9: CCR1, IL4, IL6, CXCL8, IL13, CCR5, IL2
11834723-Table1b: SERPINA3, UCHL1, GRB14, PEG10, FGA
14504202-table1: IL23A, FXYD3, SLC2A1, S100P, MST1R, LPIN2
11230749-Table1: GAS1, ADAM9
15307139-Table5b: MALL, UGT2B15, ANPEP, UGT2B7
15486989-table5: NQO1, HMOX1, MET, HSPA4, NFKB1
14676830-Table2: SART1, BRMS1, KRT17, KRT16, DVL3, MCM7, EPHB4
19453646-Table4: P2RY14, CD9, HIP1R, SLC2A6, RASGRP3, MYF6, CD200
15235906-Table4: SRSF7, TUBA1B, COL6A1, CASZ1, PGAM1, CPE, DPYSL3, CCNDBP1
20028859-TableS3: MIR21, MIR103A1, MIR30A, MIR200B, MIR623, MIR106A
16529784-Table8: CDK1, ESM1, MAOB, MAOA
17451373-Table2: LIPE, SPON1, HAS2, BGN, PRELP, RPL27, GREM1_RAT
15992799-table1: SRSF6, RCN1, CRTAP, FKBP9, SH3D19, BACH1, PPIC, TEAD2
15173083-Table3: CCN2, SHH, RASSF3, NOS3, LIF, MMP9, GLI1, H19
17377591-Table2: NFE2, LAT2, PLAC8, FUT8, CSF2RBP1, MYB, 4933425L06RIK, DACT1
15469929-Table2: TGFB1, CCN2, EGR1, PDGFRA, LRG_1, FOS, CX3CL1, CCN1
11282888-SuppTable3: EDN1, PTGIS, NOS3, ALOX5AP
14508521-Table1: ISG20, ATF3, MMP1, ITGA2, STC1, SOX9, IGF2, NFKB1
14508521-Table2: CENPF, CDKN2C, PRC1, BARD1
19920108-Table1: EGLN2, ADGRL1, ANKRD49, RABAC1
17209051-Table3: COP1, CPNE6, IFITM1, POLR3G, CIRSR, TMTC1, H1-2, KANK4
17209051-Table2: EGR1, DUSP5, AP1G1, ID2, KRT8, PLAU, KANK4
11156382-Table4: GUK1, BIN1, TYRO3, GAB1, KRT8, CRIPTO
11156382-Table3: SPARC, PTN
11156382-Table2: TIMP3, EGFR
14576825-Table1: PPM1D, GDF15, MMP2, CASP10, PLK3, XRCC4, MSH2, MAP3K14
15013775-Table2: CST3, CXCL8, ARHGDIB, MPO
20460173-ImmPortInterferonReceptors: IFNGR1, IFNGR2, IFNAR2
15284076-Table4: IDH1, CXCL12, NCF2, CYBA, HMGA1, HLA-DMA, PLD3
15284076-Table5: LPL, TGFBR3
15284076-Table3: CLDN5, RB1CC1, ATP2B1, RO60
16717027-Table1: MMP12, NR1D1, NOXO1, SAA3P, LY6I, SLC26A4, CXCL5, HSPA1B

Collection: GeneSigDB
